Organism: Homo sapiens
Source: miEAA, miRPathDB GO Molecular function mature

microRNAs (28):
hsa-miR-548a-5p hsa-miR-548am-5p hsa-miR-548y hsa-miR-548d-5p hsa-miR-548x-5p hsa-miR-548ay-5p hsa-miR-548i hsa-miR-548ae-5p hsa-miR-548h-5p hsa-miR-548w hsa-miR-548ar-5p hsa-miR-548ak hsa-miR-548g-5p hsa-miR-548aq-5p hsa-miR-548aj-5p hsa-miR-559 hsa-miR-548o-5p hsa-miR-548ad-5p hsa-miR-548as-5p hsa-miR-548c-5p hsa-miR-548bb-5p hsa-miR-548ap-5p hsa-miR-548ab hsa-miR-548b-5p hsa-miR-548j-5p
hsa-miR-9-5p hsa-miR-548f-5p hsa-miR-548au-5p

microRNA set: methenyltetrahydrofolate cyclohydrolase activity
